PDLIM5 (Homo sapiens): relations recorded in curated interaction databases

PDLIM5 interacts with ACTA1 (BioGRID) [PMID 35831314]; ACTB (BioGRID/HPRD) [PMID 10833443, 34079125]; ACTN1 (HPRD) [PMID 10833443]; ADRM1 (BioGRID) [PMID 35831314]; ALK (IntAct) [PMID 14968112]; ANP32A (BioGRID) [PMID 22863883]; ARAF (BioGRID) [PMID 29777862]; ARFIP2 (BioGRID) [PMID 26344197]; ATG14 (IntAct/BioGRID) [PMID 28514442]; ATXN1 (IntAct) [PMID 32814053]; ATXN7L1 (BioGRID) [PMID 33961781]; BAG2 (BioGRID) [PMID 33961781]; BAP1 (BioGRID) [PMID 35446349]; BICD1 (BioGRID) [PMID 28718761]; BICD2 (BioGRID) [PMID 28718761]; BMI1 (BioGRID) [PMID 24457600]; BNIP5 (BioGRID) [PMID 33961781]; BRCA1 (BioGRID) [PMID 26831064, 34591612]; BTRC (BioGRID) [PMID 25900982]; CACNA1B (BioGRID/HPRD) [PMID 12665800]; CACYBP (BioGRID) [PMID 35831314]; CALML3 (BioGRID) [PMID 33961781]; CALU (BioGRID) [PMID 22863883]; CAMK2G (BioGRID) [PMID 26344197]; CAPZA1 (BioGRID) [PMID 35831314].
PDLIM5 interacts with CBL (BioGRID) [PMID 36470425]; CBLL1 (BioGRID) [PMID 32737199]; CBS (BioGRID) [PMID 22863883]; CBX3 (BioGRID) [PMID 35831314]; CCDC136 (IntAct/BioGRID) [PMID 25416956, 31515488]; CCNF (BioGRID) [PMID 36114006]; CCT6A (BioGRID) [PMID 35831314]; CDH1 (BioGRID) [PMID 25468996]; CDPF1 (BioGRID) [PMID 33961781]; CEP128 (IntAct/BioGRID) [PMID 26638075]; CEP19 (IntAct/BioGRID) [PMID 26638075]; CFTR (IntAct) [PMID 29924966, 36012204]; CIC (BioGRID) [PMID 29844126]; CKAP5 (BioGRID) [PMID 35831314]; COIL (IntAct/BioGRID) [PMID 25416956, 31515488]; COPS5 (BioGRID) [PMID 31950832]; CTNNB1 (BioGRID) [PMID 27684187]; CUL3 (BioGRID) [PMID 35563538]; CYLD (BioGRID) [PMID 31762063]; DCAF15 (BioGRID) [PMID 31452512]; DENR (IntAct/BioGRID) [PMID 28514442, 33961781]; DISC1 (IntAct) [PMID 31413325]; DNAJC8 (BioGRID) [PMID 26344197]; DSCAM (IntAct) [PMID 35914814]; DSTN (BioGRID) [PMID 22939629].
PDLIM5 interacts with DTX3L (BioGRID) [PMID 32737199]; DYNC1H1 (BioGRID) [PMID 35831314]; DYNC1LI2 (BioGRID) [PMID 35831314]; DYRK1A (BioGRID) [PMID 30773093, 30979931]; EIF4A3 (BioGRID) [PMID 22863883]; EMILIN1 (IntAct/BioGRID) [PMID 28514442, 33961781]; ENG (IntAct/BioGRID) [PMID 31540324]; EPB41L2 (BioGRID) [PMID 35831314]; ESR2 (BioGRID) [PMID 29509190]; FBXO32 (BioGRID) [PMID 33462405]; FLNC (BioGRID) [PMID 35831314]; FN1 (IntAct/BioGRID) [PMID 19738201]; G3BP1 (BioGRID) [PMID 26777405]; GABPB1 (IntAct) [PMID 32814053]; GART (BioGRID) [PMID 35831314]; GBF1 (BioGRID) [PMID 31519766]; GEMIN8 (IntAct) [PMID 32814053]; GFAP (IntAct) [PMID 32814053]; GFI1B (IntAct/BioGRID/HPRD) [PMID 16713569]; GSPT1 (BioGRID) [PMID 35831314]; H1-4 (BioGRID) [PMID 35831314]; HARS2 (BioGRID) [PMID 33961781]; HDAC1 (BioGRID) [PMID 35831314]; HDAC4 (BioGRID) [PMID 27684187]; HDAC6 (BioGRID) [PMID 35676659].
PDLIM5 interacts with HERC5 (BioGRID) [PMID 32737199]; HNF4A (BIND) [PMID 14988562]; HNRNPK (BioGRID) [PMID 35831314]; HNRNPL (BioGRID) [PMID 35831314]; HSCB (IntAct/BioGRID) [PMID 28380382]; HSD17B1 (BioGRID) [PMID 33961781]; HSPA1A (BioGRID) [PMID 33961781, 35831314]; HSPA1B (BioGRID) [PMID 33961781, 35831314]; HSPA2 (BioGRID) [PMID 33961781]; HSPA7 (BioGRID) [PMID 33961781, 35831314]; HSPA8 (IntAct/BioGRID) [PMID 29568061]; HSPB1 (BioGRID) [PMID 35831314]; HTT (IntAct) [PMID 32814053]; ID1 (IntAct/DIP) [PMID 16549780]; ID2 (IntAct/DIP) [PMID 16549780]; ID3 (IntAct/DIP) [PMID 16549780]; ILF3 (BioGRID) [PMID 35831314]; ILK (IntAct/BioGRID) [PMID 25852190]; IMPDH2 (BioGRID) [PMID 35831314]; INS (BioGRID) [PMID 32457219]; IPO11 (BioGRID) [PMID 22863883]; JPH3 (IntAct) [PMID 32814053]; KARS1 (BioGRID) [PMID 35831314]; KBTBD4 (BioGRID) [PMID 33417871]; KCTD10 (BioGRID) [PMID 31280863].
PDLIM5 interacts with KIF5B (BioGRID) [PMID 35831314]; KLC1 (BioGRID) [PMID 35831314]; KRT40 (IntAct/BioGRID) [PMID 25416956]; KRTAP10-7 (IntAct/BioGRID) [PMID 25416956]; LMNA (BioGRID) [PMID 35831314]; MAP2K1 (BioGRID) [PMID 26344197]; MAP2K2 (BioGRID) [PMID 26344197]; MARCKS (BioGRID) [PMID 35831314]; MED4 (IntAct/BioGRID) [PMID 25281560]; METTL1 (BioGRID) [PMID 22863883]; METTL6 (IntAct/BioGRID) [PMID 26186194, 28514442, 33961781]; MIB1 (BioGRID) [PMID 32737199]; MID1 (BioGRID) [PMID 32737199]; MIDEAS (BioGRID) [PMID 22939629]; NAA40 (BioGRID) [PMID 33916271]; NCL (BioGRID) [PMID 35831314]; NDN (IntAct/BioGRID) [PMID 32529326]; NDUFA7 (BioGRID) [PMID 22939629]; NFATC2IP (IntAct/BioGRID) [PMID 28514442, 33961781]; NOD2 (BioGRID) [PMID 27812135]; NPLOC4 (BioGRID) [PMID 22863883]; NPM1 (IntAct) [PMID 14968112]; NTRK1 (BioGRID) [PMID 25921289]; NUCKS1 (BioGRID) [PMID 35831314]; PDE12 (BioGRID) [PMID 22863883].
PDLIM5 interacts with PDLIM7 (IntAct/BioGRID) [PMID 28514442, 33961781]; PFN1 (BioGRID) [PMID 33596420]; PFN2 (BioGRID) [PMID 35831314]; PHF19 (IntAct/BioGRID) [PMID 28514442, 33961781]; PKM (BioGRID) [PMID 22863883]; PLEKHA4 (BioGRID) [PMID 31091453]; PLIN3 (BioGRID) [PMID 22863883]; PPP1CA (IntAct/BioGRID) [PMID 25593058, 35831314]; PPP2R5D (BioGRID) [PMID 33961781]; PRKAA1 (BioGRID) [PMID 31900314]; PRKCB (BioGRID/HPRD) [PMID 8940095]; PRKCE (BioGRID/HPRD) [PMID 8940095, 12665800]; PRKCG (HPRD) [PMID 8940095]; PRKN (BioGRID) [PMID 35256949, 35509820, 35987950]; PSMA4 (BioGRID) [PMID 35831314]; PSMA7 (BioGRID) [PMID 35831314]; PSMD11 (BioGRID) [PMID 35831314]; RAB11A (BioGRID) [PMID 37232246]; RAB1A (BioGRID) [PMID 35831314]; RAB25 (BioGRID) [PMID 37232246]; RAD23B (BioGRID) [PMID 22863883]; RAF1 (BioGRID) [PMID 36244648]; RANBP9 (BioGRID) [PMID 35833506]; RECQL4 (BioGRID) [PMID 29229926]; RHBDD1 (BioGRID) [PMID 31177093].
PDLIM5 interacts with RHBDF2 (BioGRID) [PMID 31177093]; RIN3 (IntAct/BioGRID) [PMID 31413325, 32552912]; RMDN1 (BioGRID) [PMID 33961781]; RNF2 (BioGRID) [PMID 24457600]; RNH1 (BioGRID) [PMID 35831314]; RWDD2B (IntAct/BioGRID) [PMID 26186194, 28514442, 33961781]; SH2D3C (IntAct/BioGRID) [PMID 31980649]; SIN3A (BioGRID) [PMID 22939629]; SIRT6 (BioGRID) [PMID 24169447]; SMAD3 (BioGRID) [PMID 32737199]; SOCS6 (BioGRID) [PMID 28883622]; SPTBN1 (BioGRID) [PMID 35831314]; SQSTM1 (BioGRID) [PMID 34079125]; SRP14 (BioGRID) [PMID 22863883]; SSX2IP (IntAct/BioGRID) [PMID 26638075]; ST13 (BioGRID) [PMID 35831314]; STAU1 (BioGRID) [PMID 36232890]; STUB1 (BioGRID) [PMID 32737199]; SUZ12 (BioGRID) [PMID 24457600]; SWSAP1 (IntAct) [PMID 31665741]; SYT11 (BioGRID) [PMID 26186194, 33961781]; TES (BioGRID) [PMID 28378594]; TFF2 (IntAct) [PMID 32814053]; TIPARP (BioGRID) [PMID 35439318]; TJP2 (BioGRID) [PMID 34079125].
PDLIM5 interacts with TMOD3 (BioGRID) [PMID 35831314]; TPD52 (BioGRID) [PMID 22863883]; TPM2 (IntAct/BioGRID) [PMID 28514442]; TRIM25 (BioGRID) [PMID 32737199]; TRIM28 (BioGRID) [PMID 35831314]; TRIM39 (IntAct/BioGRID/HPRD) [PMID 16189514]; TRIM56 (BioGRID) [PMID 32737199]; TRIM67 (BioGRID) [PMID 36215168]; TSN (BioGRID) [PMID 35831314]; TULP3 (IntAct/BioGRID) [PMID 28514442, 33961781]; TXNRD1 (BioGRID) [PMID 35831314]; UBA2 (BioGRID) [PMID 22863883]; UBC (BioGRID) [PMID 33141564]; UBR3 (BioGRID) [PMID 33961781]; VIM (BioGRID) [PMID 34079125]; XPO1 (BioGRID) [PMID 26673895, 35831314]; YAP1 (BioGRID) [PMID 30472188]; YWHAB (BioGRID) [PMID 35831314]; ZBTB38 (BioGRID) [PMID 29490077]; ZC3H7A (BioGRID) [PMID 30995489]; ZMPSTE24 (BioGRID) [PMID 33961781]; ZNF598 (BioGRID) [PMID 32737199]; ZNF785 (BioGRID) [PMID 33961781]; ZRANB1 (BioGRID) [PMID 35944360]; ZYX (IntAct/BioGRID) [PMID 25416956, 34079125].